# immunodeficiency 125

Organism: Rattus norvegicus
Source: Alliance of Genome Resources disease annotations
Evidence codes: IEA electronic annotation

A B cell deficiency that is characterized by recurrent diarrhea and failure to thrive beginning in infancy followed by recurrent bacterial, viral, and fungal infections and that has material basis in homozygous mutation in the FLT3LG gene on chromosome 19q13.

Associated genes (1):
- Flt3lg (Fms related receptor tyrosine kinase 3 ligand): implicated via orthology, IEA based on FLT3LG (Hsa)

Identifier: DOID:0061091
Synonyms: IMD125
Parent terms: is a autosomal recessive disease; is a B cell deficiency
